Organism: Drosophila melanogaster
Source: FlyBase phenotype annotations (phenotypic class, or the anatomical structure affected)
Aspect: phenotypic class

Genes whose perturbation gives this phenotype (25):
- dan (distal antenna): dan<ems3> (adult stage, somatic clone - Minute background) PMID:20730908
- CTCF (CTCF): CTCF<EY15833> PMID:26715665; CTCF<GE24185> PMID:26715665; CTCF<GE24185> PMID:30021792; 8 more
- Scm (Sex comb on midleg): Scm<D1> PMID:27813696; Scm<D1> (adult stage, dominant, male) PMID:35666088
- pb (proboscipedia): pb<11E> (adult stage) PMID:32342858; pb<11C> (adult stage) PMID:32342858; pb<11A> (adult stage) PMID:32342858; 1 more
- ph-p (polyhomeotic proximal): ph-p<410> PMID:27813696
- Trl (Trithorax-like): Trl<R85> (dominant) PMID:23136390; Trl<13C> PMID:11713290
- ash1: ash1<10> PMID:18923078; ash1<22> (pharate adult stage) PMID:29540501; ash1<R1288A> (recessive) PMID:29158494
- E(z) (Enhancer of zeste): E(z)<731> (somatic clone) PMID:23393264
- Antp (Antennapedia): Antp<Ns-rvC3> (dominant) PMID:24786462
- Psc (Posterior sex combs): Psc<1> PMID:27813696
- brm (brahma): brm<2> (dominant) PMID:23136390
- tara (taranis): tara<03881> (embryonic stage) PMID:28665982
- polybromo (polybromo): polybromo<Δ86> PMID:23136390
- hth (homothorax): hth<Meis1-P2> (adult stage, somatic clone) PMID:39804927
- Pc (Polycomb): Pc<3> (dominant, male) PMID:23177352; Pc<1> (dominant, male) PMID:23177352; Pc<1> (adult stage) PMID:31547845; 11 more
- Sce (Sex combs extra): Sce<KO> (adult stage, somatic clone) PMID:26178786; Sce<KO> (embryonic stage) PMID:26178786
- mod(mdg4) (modifier of mdg4): mod(mdg4)<GS23019> PMID:26715665
- stx (stuxnet): stx<2> (adult stage, recessive) PMID:27326929
- sxc (super sex combs): sxc<7> (embryonic stage, maternal effect) PMID:25468754
- danr (distal antenna-related): danr<ex35> (adult stage, somatic clone - Minute background) PMID:20730908
- Ibf2 (Insulator binding factor 2): Ibf2<GSV17> (dominant) PMID:24502977; Ibf2<GS16482> PMID:24502977
- trx (trithorax): trx<E2> (adult stage) PMID:31547845; trx<1> (adult stage) PMID:31547845; trx<1> (adult stage) PMID:34660585; 1 more
- esc (extra sexcombs): esc<N174S> (adult stage) PMID:40539649; esc<T2A-H238Y> (adult stage) PMID:40539649
- Abd-B (Abdominal B): Abd-B<iab-5.6.2> (recessive) PMID:21203501; Abd-B<iab-6.6> (recessive) PMID:21203501; Abd-B<iab-6.2> (recessive) PMID:21203501; 18 more
- Ubx (Ultrabithorax): Ubx<Cbx-1> PMID:24786462; Ubx<1:Cbx-1> PMID:28665982

Phenotype: homeotic
Phenotype that is the partial or full transformation of one or more segments (FBbt:00000003) or segmental appendages from one identity to another. For example, in antennapedia an antenna is partially or fully transformed into a leg.
Identifier: FBcv:0000316
Parent terms: is a phenotype
